Gene set: GOBP_REGULATION_OF_PHOSPHOLIPID_METABOLIC_PROCESS
Species: Mus musculus
Database: MSigDB 2026.2.Mm, GO biological process
Description: regulation of phospholipid metabolic process
Exact source: GO:1903725

Members (46):
- Phb2 (prohibitin 2)
- Fabp3 (fatty acid binding protein 3, muscle and heart)
- Erbb4 (erb-b2 receptor tyrosine kinase 4)
- Spata18 (spermatogenesis associated 18)
- Acsl3 (acyl-CoA synthetase long-chain family member 3)
- Plch2 (phospholipase C, eta 2)
- Pitpnm1 (phosphatidylinositol transfer protein, membrane-associated 1)
- Pitpnm2 (phosphatidylinositol transfer protein, membrane-associated 2)
- Apoc1 (apolipoprotein C-I)
- Idh1 (isocitrate dehydrogenase 1 (NADP+), soluble)
- Pla2g6 (phospholipase A2, group VI)
- Arf1 (ARF GTPase 1)
- Apoc2 (apolipoprotein C2)
- Abca2 (ATP-binding cassette, sub-family A member 2)
- Capn2 (calpain 2)
- Mtmr2 (myotubularin related protein 2)
- Grpel2 (GrpE-like 2, mitochondrial)
- Htr2b (5-hydroxytryptamine (serotonin) receptor 2B)
- Rab38 (RAB38, member RAS oncogene family)
- Adgrf5 (adhesion G protein-coupled receptor F5)
- Nr1h4 (nuclear receptor subfamily 1, group H, member 4)
- Htr2c (5-hydroxytryptamine (serotonin) receptor 2C)
- Abca3 (ATP-binding cassette, sub-family A member 3)
- Pdgfb (platelet derived growth factor subunit B)
- Pdgfa (platelet derived growth factor, alpha)
- Gnb3 (guanine nucleotide binding protein (G protein), beta 3)
- Htr2a (5-hydroxytryptamine (serotonin) receptor 2A)
- Scp2 (sterol carrier protein 2, liver)
- Bscl2 (BSCL2 lipid droplet biogenesis associated, seipin)
- Ldlr (low density lipoprotein receptor)
- Enpp7 (ectonucleotide pyrophosphatase/phosphodiesterase 7)
- Dgkh (diacylglycerol kinase, eta)
- Dnajc19 (DnaJ heat shock protein family (Hsp40) member C19)
- Lpcat1 (lysophosphatidylcholine acyltransferase 1)
- Mtmr9 (myotubularin related protein 9)
- Mtmr3 (myotubularin related protein 3)
- Prkcd (protein kinase C, delta)
- Lpin1 (lipin 1)
- Scarb1 (scavenger receptor class B, member 1)
- Pla2g5 (phospholipase A2, group V)
- Mtmr1 (myotubularin related protein 1)
- Tafazzin (tafazzin, phospholipid-lysophospholipid transacylase)
- Chrm5 (cholinergic receptor, muscarinic 5)
- Pcx (pyruvate carboxylase)
- Mfsd2a (MFSD2 lysolipid transporter A, lysophospholipid)
- Chp1 (calcineurin-like EF hand protein 1)
